# indoleamine 2,3-dioxygenase activity (GO:0033754)

Organism: Mus musculus
Source: miEAA, GO Annotations indirect mature

microRNAs (6):
mmu-miR-466f-3p, mmu-miR-467f, mmu-miR-466m-3p, mmu-miR-466o-3p, mmu-miR-466q, mmu-miR-669c-3p
